FAM199X
Homo sapiens, miEAA, NPInter mature

microRNAs (30):
- hsa-miR-559
- hsa-miR-1260a
- hsa-miR-124-3p
- hsa-miR-548c-3p
- hsa-miR-548a-5p
- hsa-miR-30e-3p
- hsa-miR-548d-3p
- hsa-miR-548i
- hsa-miR-328-3p
- hsa-miR-548j-5p
- hsa-miR-1228-3p
- hsa-miR-125b-5p
- hsa-miR-129-1-3p
- hsa-miR-106b-3p
- hsa-miR-548h-5p
- hsa-miR-30c-1-3p
- hsa-miR-506-3p
- hsa-miR-1291
- hsa-miR-2115-3p
- hsa-miR-3120-3p
- hsa-miR-548b-3p
- hsa-miR-548n
- hsa-miR-129-2-3p
- hsa-miR-548w
- hsa-miR-1915-3p
- hsa-miR-30d-3p
- hsa-miR-30a-3p
- hsa-miR-1249-3p
- hsa-miR-30b-3p
- hsa-miR-194-5p
